wound healing, spreading of cells
Drosophila melanogaster, Gene Ontology annotations

The migration of a cell along or through a wound gap that contributes to the reestablishment of a continuous surface.

Identifier: GO:0044319
Synonyms: cell migration involved in wound healing epiboly
Parent terms: is a cell migration; part of epiboly involved in wound healing
Child terms with annotated genes: wound healing, spreading of epidermal cells (10)
Aspect: biological process
Evidence codes: IGI genetic interaction; IMP mutant phenotype

Genes annotated directly (5):
- Akt (Akt kinase): involved in, IGI with Pvr (occurs in hemocyte (sensu Arthropoda)) PMID:34751396
- Fhos (Formin homology 2 domain containing): involved in, IMP PMID:24553290
- mask (multiple ankyrin repeats single KH domain): involved in, IGI with Pvr (occurs in hemocyte (sensu Arthropoda)) PMID:34751396
- Pvf1 (PDGF- and VEGF-related factor 1): involved in, IMP (occurs in hemocyte (sensu Arthropoda)) PMID:34751396
- Pvr (PDGF- and VEGF-receptor related): involved in, IMP (occurs in hemocyte (sensu Arthropoda)) PMID:34751396

Further genes annotated to more specific terms (7):
bsk Arp3 Ras85D SCAR lic Arp2 CkIalpha
